Organism: Homo sapiens
Source: Probes & Drugs

Targets (14):
- CCNA1 (cyclin A1): biochemical pActivity 5.57
- CCNB1 (cyclin B1): biochemical pActivity 5.16; cellular pActivity 5.16
- CDK9 (cyclin dependent kinase 9): cellular pActivity 6.09
- SIRT2 (sirtuin 2): biochemical pActivity 4.69
- CDK1 (cyclin dependent kinase 1): biochemical pActivity 5.16; cellular pActivity 5.16
- GSK3B (glycogen synthase kinase 3 beta): biochemical pActivity 7.7; cellular pActivity 6.21
- CCNB2 (cyclin B2): biochemical pActivity 5.16; cellular pActivity 5.16
- CDK5R1 (cyclin dependent kinase 5 regulatory subunit 1): biochemical pActivity 5.19
- CCNT1 (cyclin T1): cellular pActivity 6.09
- SIRT1 (sirtuin 1): biochemical pActivity 4.7
- CDK5 (cyclin dependent kinase 5): biochemical pActivity 5.19
- CCNA2 (cyclin A2): biochemical pActivity 5.57
- CCNB3 (cyclin B3): biochemical pActivity 5.16; cellular pActivity 5.16
- CDK2 (cyclin dependent kinase 2): biochemical pActivity 5.57

Compound: PAULLONE
